MAP4K2 human kinase ARCHS4 coexpression
Homo sapiens, Enrichr library ARCHS4 Kinases Coexp

Set type: genes whose expression correlates most with the named gene across public RNA-seq samples
Resource: http://amp.pharm.mssm.edu/archs4

Genes (299):
ABCA7, ABHD17A, ABTB1, AC093162.5, ACAP1, ADAM8, ADCY7, ADGRE5, AKNA, ALOX5, ANKRD13D, APBB1IP, ARAP1, ARHGAP25, ARHGAP27, ARHGAP30, ARHGAP4, ARHGAP45, ARHGAP9, ARHGDIB, ARHGEF1, ARHGEF18, ARRB2, ARRDC2, ATG16L2,
ATP2A3, BTK, BTN3A1, C11orf21, C19orf38, CARD11, CARD8, CARMIL2, CASP8, CCDC69, CCDC88B, CCDC88C, CCM2, CCND3, CD19, CD244, CD247, CD37, CD5, CD53, CD6, CDC42SE1, CFP, CIITA, CORO1A,
CORO7, CPNE5, CRTC2, CSF2RB, CSK, CTB-133G6.1, CTD-2207O23.3, CTDSP1, CYBA, CYBC1, CYLD, CYTH1, CYTH4, CYTIP, DBNL, DEF6, DENND1C, DENND3, DENND4B, DGKD, DGKZ, DOCK2, DOCK8, DOK3, DPEP2,
EFHD2, ELMO1, EML3, ETS1, EVI2B, EVL, FAM117A, FAM53B, FAM78A, FCHO1, FCMR, FCRL1, FERMT3, FES, FGD2, FGD3, FGR, FLI1, FLOT2, FMNL1, FNBP1, GAPT, GIMAP1, GIMAP1-GIMAP5, GIMAP8,
GMIP, GNAI2, GPSM3, GRAP, GRAP2, GRAPL, GRK2, GRK6, GSDMD, GSTK1, HCK, HCLS1, HDAC10, HLA-A, HLA-B, HLA-C, HLA-E, ICAM3, IGHD, IKZF1, IKZF3, IL10RA, IL16, IL17RA, IL4R,
INIP, INPP5D, IRAK4, IRF5, ITGAL, ITGB2, JADE2, JAK3, KCNAB2, KLF13, KLF2, LAPTM5, LCP1, LCP2, LDLRAP1, LENG8, LILRA2, LIMD2, LPAR5, LRCH4, LRRC25, LSP1, LST1, LYL1, LYN,
MAP3K11, MAP3K3, MAP4K1, MAX, MBNL1, MBOAT7, MFNG, MICAL1, MIGA2, MLLT6, MOB3A, MYD88, MYO1F, MYO1G, MYO9B, NADK, NADSYN1, NBEAL2, NCF1, NCF1B, NCF1C, NCF4, NCKAP1L, NFAM1, NFATC1,
NLRC3, NLRC5, NLRP1, NOP53, NRROS, ORAI2, P2RX1, P2RY8, PACS1, PARP10, PARVG, PBXIP1, PGGHG, PIK3CD, PIK3CG, PITPNM1, PKN1, PLCB2, PLEKHA2, PPM1F, PPM1M, PPP1R18, PPP1R9B, PPP6R1, PRAM1,
PREX1, PRKCB, PRKCD, PRKD2, PRMT2IP, PSD4, PSTPIP1, PTK2B, PTPN18, PTPN6, PTPRCAP, R3HDM4, RAB37, RAB43, RAC2, RASA3, RASAL3, RASGRP4, RASSF5, RCSD1, RELT, RGS14, RGS19, RHOG, RILPL2,
RIN3, RIPOR2, RNASET2, RNF166, RNF44, RNPEPL1, RP11-326E7.1, RP11-564A8.8, RPS10P3, RPS6KA1, RUNX3, S1PR4, SAP25, SASH3, SEMA4D, SEPTIN1, SEPTIN6, SF1, SH3BP1, SHKBP1, SIGLEC10, SIPA1, SIRPB2, SLC12A9, SMAP2,
SNX20, SPI1, SPN, SPOCK2, SSH2, STAT5B, STAT6, STK10, STXBP2, SUN2, SYK, SYTL1, TAGAP, TAGLN2, TBC1D10C, TCF7, TCIRG1, TEPSIN, TESPA1, TFEB, TGFB1, THEMIS2, TLE5, TMC6, TMC8,
TMEM63A, TNFRSF14, TNFRSF25, TNK2, TRABD, TRAF3IP3, TRAPPC14, TSC22D4, TSPAN32, TUBGCP6, TYK2, UBA7, UBALD2, UNC13D, VASP, VAV1, VSIR, WAS, WIPF1, XPO6, YPEL3, ZAP70, ZDHHC18, ZNF276
